Organism: Homo sapiens
Source: miEAA, NPInter mature

microRNAs (4):
hsa-miR-1243, hsa-miR-135a-5p, hsa-miR-135b-3p, hsa-miR-331-3p

microRNA set: CDHR3
